Disease: syndactyly type 5
Species: Rattus norvegicus
Database: Rat Genome Database disease ontology annotations
Description: A syndactyly characterized by postaxial syndactyly of the hands and feet associated with metacarpal and metatarsal fusion typically affecting the 4th and 5th or the 3rd and 4th digits that has material basis in heterozygous mutation in the HOXD13 gene on chromosome 2q31.1.
Identifier: DOID:0111819
Synonyms: SDTY5; syndactyly type V; syndactyly with associated metacarpal and metatarsal fusion; syndactyly with metacarpal and metatarsal fusion
Parent terms: is a autosomal dominant disease; is a syndactyly
Evidence codes: ISO sequence orthology

Genes annotated directly (2):
- Gja1 (gap junction protein, alpha 1): ISO from ClinVar
- Hoxd13 (homeo box D13): ISO from OMIM; ISO from ClinVar PMID:11543619; ISO PMID:17236141; 1 more
